EPHA-mediated growth cone collapse
Homo sapiens, miEAA, miRPathDB Reactome mature

microRNAs (16):
hsa-miR-128-1-5p, hsa-miR-128-2-5p, hsa-miR-135a-5p, hsa-miR-144-5p, hsa-miR-145-5p, hsa-miR-146a-5p, hsa-miR-200b-3p, hsa-miR-200c-3p, hsa-miR-205-5p, hsa-miR-31-5p, hsa-miR-3678-3p, hsa-miR-379-3p, hsa-miR-3936, hsa-miR-411-3p, hsa-miR-4687-3p, hsa-miR-584-5p
